cellular response to cGMP
Macaca mulatta, Gene Ontology annotations

Any process that results in a change in state or activity of a cell (in terms of movement, secretion, enzyme production, gene expression, etc.) as a result of a cGMP (cyclic GMP, guanosine 3',5'-cyclophosphate) stimulus.

Identifier: GO:0071321
Synonyms: cellular response to 3',5' cGMP; cellular response to 3',5'-cGMP; cellular response to cyclic GMP; cellular response to guanosine 3',5'-cyclophosphate
Parent terms: is a response to cGMP; is a cellular response to nitrogen compound; is a cellular response to oxygen-containing compound
Aspect: biological process
Evidence codes: IEA electronic annotation; ISS sequence or structural similarity

Genes annotated directly (1):
- PDE2A3: involved in, ISS

Genes annotated directly: involved in, IEA (5):
- HCN4 (hyperpolarization activated cyclic nucleotide gated potassium channel 4)
- PDE3A (phosphodiesterase 3A)
- HCN2 (hyperpolarization activated cyclic nucleotide gated potassium and sodium channel 2)
- RAPGEF2 (Rap guanine nucleotide exchange factor 2)
- NPR2 (natriuretic peptide receptor 2)
